nephrotic syndrome type 13
Homo sapiens, Alliance of Genome Resources disease annotations

A familial nephrotic syndrome characterized by early onset of steroid-resistant nephrotic syndrome and focal segmental glomerulosclerosis that has material basis in homozygous mutation in the NUP205 gene on chromosome 7q33.

Identifier: DOID:0080381
Synonyms: NPHS13; NUP205-RELATED CONDITION
Parent terms: is a autosomal recessive disease; is a familial nephrotic syndrome
Evidence codes: IAGP association of genotype and phenotype

Associated genes (1):
- NUP205 (nucleoporin 205): implicated, IAGP
